Organism: Caenorhabditis elegans
Source: WormEnrichr library GO Biological Process GeneRIF
Set type: genes linked to the term through PubMed papers that mention both

Genes (26):
- bus-18 (Lysophosphatidylinositol acyltransferase 10)
- ppk-1 (PIPK domain-containing protein)
- dnpp-1 (Aspartyl aminopeptidase)
- sorf-2 (Suppressor of organelle fusion 2)
- num-1 (Numb-related protein 1;PID domain-containing protein)
- mtm-6 (Phosphatidylinositol-3,5-bisphosphate 3-phosphatase MTMR6;phosphatidylinositol-3,5-bisphosphate 3-phosphatase)
- gon-2 (LSDAT_euk domain-containing protein;Transient receptor potential channel)
- unc-108 (Ras-related protein Rab-2)
- csnk-1 (Casein kinase I gamma)
- tat-1 (Phospholipid-transporting ATPase tat-1)
- gtl-1 (TRPM SLOG domain-containing protein)
- wah-1 (Pyr_redox_2 domain-containing protein)
- ipla-1 (Intracellular phospholipase A1)
- rab-10 (Ras-related protein Rab-10)
- acl-8 (Phospholipid/glycerol acyltransferase domain-containing protein)
- alx-1 (Apoptosis-linked gene 2-interacting protein X 1)
- mtm-3 (Phosphatidylinositol-3,5-bisphosphate 3-phosphatase MTMR3)
- cnt-1 (ANK_REP_REGION domain-containing protein;Arf-GAP with coiled-coil, ANK repeat and PH domain-containing protein 2;Truncated cnt-1)
- mtm-9 (Myotubularin-related protein 9)
- sorf-1 (Suppressor of organelle fusion 1)
- par-1 (Serine/threonine-protein kinase par-1)
- unc-104 (Kinesin-like protein unc-104)
- arf-6 (ADP-ribosylation factor 6)
- ttx-7 (Inositol monophosphatase ttx-7)
- acl-9 (Phospholipid/glycerol acyltransferase domain-containing protein)
- mig-14 (Protein wntless homolog)

Gene set: phospholipid transport (GO:0015914)
